# Signaling: phosphatase: Y

Organism: Caenorhabditis elegans
Source: WormCat

Genes (90):
B0207.1, B0280.11, C02B10.6, C07E3.4, C15H7.3, C17H12.3, C17H12.5, C33F10.8, C33H5.16, C43E11.5, C46A5.1, C47A4.3, C48B6.4, C50F2.5, C55B7.3, clr-1, eak-6, egg-3, egg-4, egg-5, F10G8.1, F20B6.1, F20B6.6, F20H11.4, F25H5.7,
F28C6.8, F35C11.2, F36H1.3, F36H12.10, F38H4.4, F40G12.10, F42C5.5, F47B3.1, F47B3.2, F47B3.7, F54F12.1, F55F8.7, F55H2.7, F57H12.5, H06I04.5, hpo-7, K07F5.8, K09F6.3, M01A12.4, M04G7.2, M05B5.1, M05D6.3, marg-1, moa-1, pph-2,
pph-7, ptp-1, ptp-2, ptp-3, ptp-4A2, ptp-5.1, ptp-5.2, ptp-5.3, ptp-8, ptpn-22, ptrg-1, R06B10.2, R10F2.6, R155.3, spe-54, T04F3.3, T13H5.1, T22C1.8, T27A3.5, T28F4.3, VW02B12L.2, W01B6.6, W03F11.4, Y113G7C.1, Y116A8C.37,
Y22D7AR.7, Y39A3A.4, Y39B6A.30, Y48G1C.5, Y48G9A.9, Y54F10BM.3, Y62F5A.10, Y69A2AR.19, Y71G12B.31, Y80D3A.8, ZK354.8, ZK484.7, ZK616.65, ZK616.8, ZK809.1
